# cytoskeleton (GO:0005856)

Organism: Caenorhabditis elegans
Source: WormEnrichr library GO Cellular Component AutoRIF
Set type: genes linked to the term through PubMed papers that mention both

Genes (108):
- hpo-30 (Clc-like protein)
- lin-14 (Protein lin-14)
- exc-5 (DH domain-containing protein)
- cdc-42 (Cell division control protein 42 homolog)
- exc-6 (Excretory canal abnormal protein 6)
- exc-7 (RRM domain-containing protein)
- dlg-1 (Disks large homolog 1)
- mel-26 (Protein maternal effect lethal 26;Protein roadkill)
- rho-1 (Ras-like GTP-binding protein rhoA)
- mesp-1 (MEiotic SPindle)
- fox-1 (Sex determination protein fox-1)
- ndk-1 (Nucleoside diphosphate kinase)
- ifc-2 (IF rod domain-containing protein;Intermediate Filament, C;Intermediate filament protein ifc-2)
- sma-1 (Spectrin beta chain)
- pat-6 (Paralyzed arrest at two-fold protein 6)
- acr-16 (Acetylcholine receptor subunit alpha-type acr-16)
- ifb-2 (Intermediate filament protein ifb-2)
- hsf-1 (Heat shock transcription factor hsf-1)
- pat-3 (Integrin beta pat-3)
- ifa-4 (Intermediate filament protein ifa-4)
- ifd-2 (Intermediate filament protein ifd-2)
- zyg-12 (Zygote defective protein 12)
- rfl-1 (NEDD8-activating enzyme E1 catalytic subunit)
- unc-13 (Phorbol ester/diacylglycerol-binding protein unc-13;Protein kinase C)
- unc-54 (Myosin-4)
- unc-68 (Ryanodine receptor)
- zyg-9 (Zygote defective protein 9)
- dop-1 (Dopamine receptor 1)
- mbk-2 (Dual specificity tyrosine-phosphorylation-regulated kinase mbk-2)
- mel-28 (Protein mel-28)
- nmy-2 (Myosin-11)
- vab-10 (Calponin-homology (CH) domain-containing protein;GAR domain-containing protein;Microtubule-actin cross-linking factor 1;Nesprin-1;Spectrin beta chain)
- gsk-3 (Glycogen synthase kinase-3)
- sem-5 (Sex muscle abnormal protein 5)
- ttll-11 (Tubulin polyglutamylase ttll-11)
- mec-8 (RRM domain-containing protein)
- inft-2 (FH2 domain-containing protein)
- hecd-1 (E3 ubiquitin-protein ligase;E3 ubiquitin-protein ligase hecd-1)
- cyk-1 (WAPL domain-containing protein)
- ced-10 (Ras-related protein ced-10)
- spc-1 (Spectrin alpha chain)
- act-2 (Actin-2)
- exc-9 (Cysteine-rich protein 1)
- smo-1 (Small ubiquitin-related modifier)
- zyg-1 (putative serine/threonine-protein kinase zyg-1)
- ajm-1 (Apical junction molecule;Apical junction molecule ajm-1)
- unc-112 (Protein unc-112)
- ifa-1 (Intermediate filament protein A;Intermediate filament protein ifa-1)
- dhc-1 (Dynein heavy chain, cytoplasmic)
- cas-2 (C-CAP/cofactor C-like domain-containing protein)
- sds-22 (Protein phosphatase 1 regulatory subunit SDS22 homolog)
- dma-1 (LRRCT domain-containing protein)
- nab-1 (Neurabin-1)
- gsp-1 (Serine/threonine-protein phosphatase PP1-alpha)
- tpxl-1 (TPX2 domain-containing protein)
- fan-1 (Fanconi-associated nuclease;Fanconi-associated nuclease 1 homolog)
- dat-1 (Sodium-dependent dopamine transporter)
- lin-28 (Protein lin-28)
- cul-3 (Cullin family profile domain-containing protein;Cullin neddylation domain-containing protein;Cullin-3)
- chdp-1 (Calponin homology domain-containing protein)
- pph-6 (Serine/threonine-protein phosphatase 6 catalytic subunit)
- unc-83 (KASH domain-containing protein;Nuclear migration protein unc-83)
- spd-5 (Spindle-defective protein 5)
- lev-11 (Levamisole resistant protein 11;Tropomyosin;Tropomyosin isoforms a/b/d/f;Tropomyosin isoforms c/e)
- unc-84 (Nuclear migration and anchoring protein unc-84)
- fhod-1 (FH1/FH2 domain-containing protein 3;FH1/FH2 domain-containing protein 3-like;Formin HOmology Domain)
- pkc-3 (Protein kinase C-like 3)
- mua-6 (Intermediate filament protein ifa-2)
- ifc-1 (Intermediate filament protein ifc-1)
- ifb-1 (Intermediate filament protein ifb-1)
- spd-1 (Protein regulator of cytokinesis 1)
- ccpp-1 (Cytosolic carboxypeptidase 1)
- unc-70 (Spectrin beta chain)
- idhg-1 (Isocitrate dehydrogenase)
- rad-51 (DNA repair protein RAD51 homolog)
- gpr-1 (G-protein regulator 1)
- ifp-1 (Intermediate filament protein ifp-1)
- tba-6 (Tubulin alpha chain)
- osg-1 (Rho guanine nucleotide exchange factor osg-1)
- cdk-1 (Cyclin-dependent kinase 1)
- sax-7 (Fibronectin type-III domain-containing protein;Neuroglian)
- szy-2 (Protein phosphatase inhibitor 2)
- klp-18 (Kinesin motor domain-containing protein)
- let-99 (Protein let-99)
- tiam-1 (DH domain-containing protein)
- mei-2 (Meiotic spindle formation protein 2)
- pat-4 (Integrin-linked protein kinase homolog pat-4)
- mes-1 (Protein mes-1)
- lin-5 (Spindle apparatus protein lin-5)
- ifa-3 (Intermediate filament protein ifa-3)
- lig-4 (DNA ligase IV)
- unc-97 (LIM domain-containing protein unc-97)
- src-1 (Tyrosine protein-kinase src-1)
- cls-2 (Protein CLASP-2;TOG domain-containing protein)
- sun-1 (Sun domain-containing protein 1)
- gsp-2 (Serine/threonine-protein phosphatase PP1-beta)
- rfs-1 (RAD51-like protein 1)
- klp-15 (Kinesin motor domain-containing protein)
- sma-5 (Mitogen-activated protein kinase sma-5;Protein kinase domain-containing protein)
- daf-16 (Forkhead box protein O)
- mei-1 (Meiotic spindle formation protein mei-1)
- atn-1 (Alpha-actinin, sarcomeric)
- pfn-3 (Profilin-3)
- unc-98 (Zinc finger protein unc-98)
- ifd-1 (Intermediate filament protein ifd-1)
- unc-95 (LIM domain-containing protein unc-95)
- cul-2 (Cullin-2)
- klp-16 (Kinesin motor domain-containing protein)
